Organism: Homo sapiens
Source: singleCellBase
Tissue: Gut

Markers, PMID 32060101 (3):
- ITGA1 (integrin subunit alpha 1)
- ITGAE (integrin subunit alpha E)
- CD69 (CD69 molecule)

Cell type: Tissue resident effector memory T cell, Gut
Papers: Single-Cell Genomic Characterization Reveals the Cellular Reprogramming of the Gastric Tumor Microenvironment
